# epidermal growth factor receptor signaling pathway

Organism: Macaca mulatta
Source: Gene Ontology annotations
Aspect: biological process
Evidence codes: IBA biological aspect of ancestor; IEA electronic annotation; ISS sequence or structural similarity

The series of molecular signals initiated by binding of a ligand to the tyrosine kinase receptor EGFR (ERBB1) on the surface of a cell. The pathway ends with regulation of a downstream cellular process, e.g. transcription.

Genes annotated directly (2):
- EGFR (epidermal growth factor receptor): involved in, IBA; IEA; ISS
- SOX9 (SRY-box transcription factor 9): involved in, IEA; ISS

Genes annotated directly: involved in, IBA (9):
ERBB3, ERBB2, PTK2B, SRC, PTK2, ABL1, SHC1, ERBB4, ABL2

Genes annotated directly: involved in, IEA (22):
ADRA2B CTNNB1 AKT1 PIGR VIL1 SOCS5 PDPK1 EFEMP1 NPR2 SOS1 BRAF ADRA2C ADRA2A MAPK3 MAPK1 GRB2 PLCG1 DGKQ HDAC6 ADAM17 PRICKLE1 PLCE1

Genes annotated directly: involved in, IEA; IBA (6):
EGF EPGN HBEGF IQGAP1 TGFA BTC

Genes annotated directly: involved in, IBA; IEA (5):
AREG, BCAR3, EREG, GAREM1, SACK1A

Identifier: GO:0007173
Synonyms: EGF receptor signaling pathway; EGF receptor signalling pathway; EGFR signaling pathway; epidermal growth factor receptor signalling pathway; ERBB1 signaling pathway; receptor tyrosine-protein kinase erbB-1 signaling pathway
Parent terms: is a ERBB signaling pathway
Child terms with annotated genes: ERBB2-EGFR signaling pathway (8)
